Organism: Xenopus laevis
Source: Alliance of Genome Resources disease annotations
Evidence codes: IEA electronic annotation

Associated genes (9):
- ankrd27.L (ankyrin repeat domain 27 L homeolog): implicated via orthology, IEA based on ANKRD27 (Hsa)
- pecam1.S (platelet and endothelial cell adhesion molecule 1 S homeolog): marker via orthology, IEA based on PECAM1 (Hsa)
- cd40lg.L (CD40 ligand (TNF superfamily, member 5, hyper-IgM syndrome) L homeolog): marker via orthology, IEA based on CD40LG (Hsa)
- capn14.L (calpain 14 L homeolog): marker via orthology, IEA based on CAPN14 (Hsa)
- capn14.S (calpain 14 S homeolog): marker via orthology, IEA based on CAPN14 (Hsa)
- tgfb1.L (transforming growth factor beta 1 L homeolog): implicated via orthology, IEA based on TGFB1 (Hsa)
- tgfb1.S (transforming growth factor beta 1 S homeolog): implicated via orthology, IEA based on TGFB1 (Hsa)
- pecam1.L (platelet and endothelial cell adhesion molecule 1 L homeolog): marker via orthology, IEA based on PECAM1 (Hsa)
- cd40lg.S (CD40 ligand (TNF superfamily, member 5, hyper-IgM syndrome) S homeolog): marker via orthology, IEA based on CD40LG (Hsa)

Disease: eosinophilic esophagitis
An esophagitis characterized by inflammation involving eosinophils located in esophagus.
Identifier: DOID:13922
Synonyms: EE; EOE1; EOE2; Eosinophilic Chronic Esophagitides; Eosinophilic Chronic Esophagitis; Eosinophilic Esophagitides
Parent terms: is a esophagitis; is a Eosinophilia; is a Immediate Hypersensitivity
